# protein activity: decreased (glutamine)

Organism: Saccharomyces cerevisiae S288C
Source: Saccharomyces Genome Database phenotype annotations

Genes whose perturbation gives this phenotype (1):
- ACC1 (acetyl-CoA carboxylase ACC1): activation, classical genetics, nitrogen starvation, partially impairs glutamine-stimulated reactivation of TORC1 after nitrogen starvation PMID:37563253

Parent terms: is a protein activity: decreased
